microRNA set: type II interferon-mediated signaling pathway (GO:0060333)
Species: Homo sapiens
Database: miEAA, GO Annotations indirect mature

microRNAs (137):
hsa-miR-4786-5p, hsa-miR-500a-5p, hsa-miR-20a-5p, hsa-miR-1183, hsa-miR-18a-5p, hsa-miR-4693-5p, hsa-miR-29b-3p, hsa-miR-128-3p, hsa-miR-6818-3p, hsa-miR-16-5p, hsa-miR-216a-5p, hsa-miR-103a-3p, hsa-miR-15b-5p, hsa-miR-624-3p, hsa-miR-145-5p, hsa-miR-548ah-5p, hsa-miR-125a-5p, hsa-miR-4795-5p, hsa-miR-4666a-5p, hsa-miR-375-3p, hsa-miR-300, hsa-miR-142-3p, hsa-miR-6885-3p, hsa-miR-15a-5p, hsa-miR-30c-5p,
hsa-miR-20b-5p, hsa-miR-4288, hsa-miR-568, hsa-miR-3714, hsa-miR-34a-5p, hsa-miR-4639-5p, hsa-miR-6790-3p, hsa-miR-140-5p, hsa-miR-23a-3p, hsa-miR-3907, hsa-miR-6073, hsa-miR-454-3p, hsa-miR-135a-5p, hsa-miR-519d-3p, hsa-miR-3934-5p, hsa-miR-301a-3p, hsa-miR-150-5p, hsa-miR-8485, hsa-miR-1296-5p, hsa-miR-3609, hsa-miR-1234-3p, hsa-miR-548as-3p, hsa-miR-548az-5p, hsa-let-7b-5p, hsa-miR-573,
hsa-miR-3606-5p, hsa-miR-5692a, hsa-miR-654-3p, hsa-miR-6821-3p, hsa-miR-653-5p, hsa-miR-409-3p, hsa-miR-181a-5p, hsa-miR-640, hsa-miR-30b-5p, hsa-miR-125a-3p, hsa-miR-130b-3p, hsa-miR-196b-5p, hsa-miR-615-3p, hsa-miR-373-3p, hsa-miR-181b-5p, hsa-miR-3919, hsa-miR-101-3p, hsa-miR-143-5p, hsa-miR-23b-3p, hsa-miR-548t-5p, hsa-miR-626, hsa-miR-203a-3p, hsa-miR-223-3p, hsa-miR-93-5p, hsa-miR-378a-5p,
hsa-miR-5009-3p, hsa-miR-450a-5p, hsa-miR-193a-3p, hsa-miR-6511a-5p, hsa-miR-501-5p, hsa-miR-125b-5p, hsa-miR-20b-3p, hsa-miR-107, hsa-miR-193b-3p, hsa-miR-346, hsa-miR-301b-3p, hsa-miR-9-5p, hsa-miR-1910-3p, hsa-miR-106b-5p, hsa-miR-1307-3p, hsa-miR-204-5p, hsa-miR-1283, hsa-miR-7158-3p, hsa-miR-30a-5p, hsa-miR-30d-5p, hsa-miR-764, hsa-miR-195-5p, hsa-miR-3934-3p, hsa-miR-335-5p, hsa-miR-4275,
hsa-miR-4295, hsa-miR-27a-3p, hsa-miR-502-5p, hsa-miR-4671-3p, hsa-miR-6499-3p, hsa-miR-30e-5p, hsa-miR-146a-5p, hsa-miR-24-3p, hsa-miR-130a-3p, hsa-miR-155-5p, hsa-miR-218-5p, hsa-miR-7151-5p, hsa-miR-769-5p, hsa-miR-98-5p, hsa-miR-187-5p, hsa-miR-632, hsa-miR-370-3p, hsa-miR-7107-5p, hsa-miR-605-5p, hsa-miR-203b-3p, hsa-miR-17-5p, hsa-miR-18b-5p, hsa-miR-6876-3p, hsa-miR-381-3p, hsa-miR-493-3p,
hsa-miR-593-3p, hsa-miR-6893-3p, hsa-miR-3616-5p, hsa-miR-196a-5p, hsa-miR-3666, hsa-miR-296-3p, hsa-miR-4638-5p, hsa-miR-383-5p, hsa-miR-124-3p, hsa-miR-4735-3p, hsa-miR-26b-5p, hsa-miR-6895-3p
